Organism: Homo sapiens
Source: DSigDB
Evidence: text mining of abstracts

Genes named with it (10):
- ATM (ATM serine/threonine kinase): PMID 23328638, 20739657, 22416035, 23399959, 24841718, 20124459
- BRCA1 (BRCA1 DNA repair associated): PMID 24225019, 23666017, 20485165, 22127115, 22759740, 23165508
- CDT1 (chromatin licensing and DNA replication factor 1): PMID 23103855, 24700236, 24700236, 21504625, 22416063, 22416063
- CHEK1 (checkpoint kinase 1): PMID 22134241, 24847116, 24694947, 23239809, 24413181, 23275151
- H2AX (H2A.X variant histone): PMID 22134241, 24625059, 21285347, 24798692, 22562176, 22524618
- KALRN (kalirin RhoGEF kinase): PMID 23512992, 23570906, 24625059, 21735447, 23399959, 22915751
- PARP2 (poly(ADP-ribose) polymerase 2): PMID 24203936, 24882434, 22933245, 23666017, 22343925, 21884642
- PTEN (phosphatase and tensin homolog): PMID 24625059, 23881923, 24222661, 21468130, 23239809
- TAS2R62P (taste 2 receptor member 62, pseudogene): PMID 20485165, 23165508, 23847380, 21097693, 20406929, 20609468
- TP53 (tumor protein p53): PMID 22134241, 22416035, 22493268, 24841718, 24694947, 24748377

Compound: Olaparib
